Organism: Homo sapiens
Source: Harmonizome dataset DISEASES Text-mining Gene-Disease Association Evidence Scores
Set type: disease
Association: gene-disease associations from automated text-mining of biomedical literature
Measurement: association by text-mining

Genes (259):
SURF1, POLG, TWNK, NPTX2, SLC25A4, POLG2, NDUFA1, SCO2, NDUFS8, LRPPRC, NDUFV1, COX10, RRM2B, DGUOK, TACO1, COX15, NDUFAF6, TK2, PDHA1, NDUFS1, PUS1, SUCLA2, NDUFAF5, SDHAF1, TFAM,
MTERF1, FASTKD2, PC, CS, TRMU, SLC19A3, NDUFAF2, TIMM8A, SCO1, GATB, PTCD1, NDUFA8, GFM1, MTFMT, TYMP, FASTKD3, MT-ATP8, NDUFAF1, PDHB, NDUFS2, COX7A2L, NDUFS4, NDUFS7, FDX2, SUCLG1,
BOLA3, NDUFA12, LARS2, GYG2, TMEM70, ELOVL7, PDHX, PUS3, KLHL17, MRPL43, DARS2, COX17, FASTKD1, FBXL4, NDUFB3, BCS1L, NDUFA2, MTRFR, MTRF1L, MTRF1, MRPS16, COQ2, DLD, AARS2, SERAC1,
TSFM, YARS2, RARS2, NDUFS6, MPV17, ATP5F1E, SDHA, NDUFA10, DNAH8, COX11, SFSWAP, NDUFAF4, ACO2, GLRX5, UCN, GALNT9, LIAS, PABPN1, TIMM13, RMND1, IARS2, PDP2, TTC19, CRLS1, OPA3,
NDUFA9, MARS2, THTPA, HIBCH, LIPT1, NDUFB6, PFKM, SLIRP, ACAD9, ISCU, DSCR8, PYGB, CKMT2, PYGL, ATP5PO, SLC25A38, PYGM, COQ7, FARS2, NDC1, SPG7, SDF4, SDHC, COXFA4, CKAP5,
ANO3, DNAJC19, TMEM126A, CCT3, OPA1, CHML, PPARGC1A, GNAL, CIZ1, ECHS1, VDAC1, INS, SDHB, NFU1, SDHD, SOD2, GDAP1, CRAT, ATCAY, AMPD1, OTC, UCP1, SDHAF2, NDUFV2, DCAF17,
QDPR, RAB4A, COL4A1, LGALS4, FES, GCSH, DARS1, COX5A, ERCC8, ALAS2, PDSS2, LARS1, MB, MMP17, PDP1, BTD, MTO1, POLI, PPARG, CTNNA2, NR2C2, COX4I1, VDAC2, DMD, DNA2,
EP400, NDUFS3, COQ9, MSH5, PAPSS1, EEF1A1, AIFM1, MFN2, GAA, OGDH, GYS1, FGF21, CDSN, MFF, ABCB7, GCG, PHB1, C1QTNF5, FXN, THAP1, ETFDH, GHRH, SLC12A6, RANBP2, HMGCL,
GLDC, ADD3, AHSG, SLC27A1, ATP1A3, NDUFA5, SAMD11, DLAT, SOX6, GCH1, PDCD5, HES4, GPX1, HSCB, SUOX, IFI30, MRPL58, BPGM, ENO3, PGAM2, PGK1, PLCE1, PFKFB3, AK1, ULK1,
NRF1, CLN5, AIPL1, SLC16A1, CAT, ACADS, FLAD1, SLC16A4, EYA1, SIX2, PGAM1, PCYT1A, LAMA2, HLA-DRB4, SLC16A3, HSPD1, ALS2, TIMM23, SLC19A2, ARSH, BTK, COL6A3, HFE, GZMM, GCDH,
NDUFAB1, SETD1A, SACS, ATP11A, MRPS7, MARS1, NFIC, TKT, NFIX

Set: mitochondrial metabolism disease
An inherited metabolic disorder that involves mitochondrial metabolism dysfunction. (Human Disease Ontology, DOID_700)
